PHLDB2 (Homo sapiens): relations recorded in curated interaction databases

PHLDB2 interacts with ACTB (IntAct/BioGRID) [PMID 26496610]; AFDN (BioGRID) [PMID 34079125]; AGAP1 (IntAct/BioGRID) [PMID 27173435]; ANKRD34A (IntAct/BioGRID) [PMID 27173435]; ATG16L1 (BioGRID) [PMID 37689310]; ATP6AP2 (IntAct/BioGRID) [PMID 26496610]; BRPF3 (BioGRID) [PMID 31753913]; BTRC (BioGRID) [PMID 36199071]; C11orf52 (BioGRID) [PMID 34079125]; CALD1 (BioGRID) [PMID 35271311]; CALM1 (BioGRID) [PMID 35271311]; CALM2 (BioGRID) [PMID 35271311]; CALM3 (BioGRID) [PMID 35271311]; CAMSAP2 (IntAct/BioGRID) [PMID 27173435]; CAPZA2 (IntAct/BioGRID) [PMID 26496610]; CAPZB (BioGRID) [PMID 35271311]; CBY1 (IntAct/BioGRID) [PMID 27173435]; CCDC8 (BioGRID) [PMID 24711643]; CDC25B (IntAct/BioGRID) [PMID 27173435]; CDC25C (IntAct/BioGRID) [PMID 27173435]; CDH1 (BioGRID) [PMID 25468996]; CDK16 (IntAct/BioGRID) [PMID 27173435]; CEP128 (IntAct/BioGRID) [PMID 26638075]; CEP135 (BioGRID) [PMID 34079125]; CEP170 (DIP) [PMID 20386726].
PHLDB2 interacts with CEP250 (BioGRID) [PMID 23443559]; CGN (IntAct/BioGRID) [PMID 27173435]; CLASP1 (IntAct) [PMID 20852589]; CLASP2 (DIP) [PMID 20386726]; CLK1 (BioGRID) [PMID 26167880]; CTBP1 (IntAct) [PMID 31041561]; CTDP1 (IntAct/BioGRID) [PMID 31240132]; CTNNB1 (BioGRID) [PMID 27684187]; CUL7 (BioGRID) [PMID 31343991]; DCAF4 (BioGRID) [PMID 37689310]; DCLK1 (IntAct/BioGRID) [PMID 27173435]; DENND1A (IntAct/BioGRID) [PMID 27173435]; DENND4C (IntAct/BioGRID) [PMID 27173435]; DET1 (BioGRID) [PMID 37689310]; DVL2 (IntAct/BioGRID) [PMID 26496610]; DYNLL1 (IntAct/BioGRID) [PMID 26496610]; E2F4 (BioGRID) [PMID 35253629]; ECT2 (BioGRID) [PMID 31586073]; EGFR (IntAct) [PMID 34591642]; EIF4E2 (IntAct/BioGRID) [PMID 27173435]; EPB41L4A (BioGRID) [PMID 34079125]; EVI5 (DIP) [PMID 20386726]; FAM110A (IntAct/BioGRID) [PMID 27173435]; FAM110B (IntAct/BioGRID) [PMID 27173435]; FAM53C (IntAct/BioGRID) [PMID 27173435].
PHLDB2 interacts with FBXW8 (BioGRID) [PMID 31343991]; FLNA (IntAct/BioGRID) [PMID 20236936, 26496610]; FLNC (BioGRID/HPRD) [PMID 12376540]; FLOT1 (BioGRID) [PMID 34079125]; FTL (BioGRID) [PMID 33961781]; G3BP1 (BioGRID) [PMID 26777405]; GGA2 (BioGRID) [PMID 31076515]; GIGYF1 (IntAct/BioGRID) [PMID 27173435]; GIGYF2 (IntAct/BioGRID) [PMID 27173435]; GJA1 (BioGRID) [PMID 34079125]; HDAC4 (IntAct/BioGRID) [PMID 27173435]; HRAS (IntAct/BioGRID) [PMID 30194290, 30639242]; HSPA8 (BioGRID) [PMID 32687490, 33961781]; INPP5E (IntAct/BioGRID) [PMID 27173435]; KCNE3 (BioGRID) [PMID 33961781]; KCTD3 (IntAct/BioGRID) [PMID 27173435]; KIF13B (IntAct/BioGRID) [PMID 27173435]; KIF14 (BioGRID) [PMID 31586073]; KIF1B (DIP) [PMID 20386726]; KIF1C (DIP) [PMID 20386726]; KIF20A (BioGRID) [PMID 31586073]; KIF23 (IntAct/BioGRID) [PMID 26496610, 31586073]; KIF7 (IntAct/BioGRID) [PMID 26496610]; KRAS (IntAct/BioGRID) [PMID 30194290, 34079125]; KSR1 (IntAct/BioGRID) [PMID 27173435].
PHLDB2 interacts with LATS2 (BioGRID) [PMID 24255178]; LIMA1 (IntAct/BioGRID) [PMID 27173435]; LRFN1 (IntAct/BioGRID) [PMID 27173435]; LYN (BioGRID) [PMID 34079125]; LZTS2 (BioGRID) [PMID 29395067]; MAGI1 (IntAct/BioGRID) [PMID 27173435]; MAP3K21 (IntAct/BioGRID) [PMID 27173435]; MAPKAP1 (IntAct/BioGRID) [PMID 27173435]; MAST3 (IntAct/BioGRID) [PMID 27173435]; MYC (IntAct/BioGRID) [PMID 21150319, 29467282]; MYH9 (DIP) [PMID 20386726]; MYO18A (IntAct/BioGRID) [PMID 26496610]; MYO19 (IntAct/BioGRID) [PMID 26496610]; MYO1C (IntAct/DIP/BioGRID) [PMID 20386726, 26496610]; MYO6 (IntAct/BioGRID) [PMID 29467281]; NADK (IntAct/BioGRID) [PMID 27173435]; NDC80 (BioGRID) [PMID 34079125]; NF1 (IntAct/BioGRID) [PMID 27173435]; NRAS (IntAct) [PMID 30194290]; NUP93 (DIP) [PMID 20386726]; NUPR1 (BioGRID) [PMID 32780723]; OBSL1 (BioGRID) [PMID 31343991]; OCLN (BioGRID) [PMID 34079125]; OCRL (IntAct) [PMID 25107275]; OFD1 (IntAct/BioGRID) [PMID 26496610].
PHLDB2 interacts with PARD3 (BioGRID) [PMID 34079125]; PATL1 (IntAct/BioGRID) [PMID 30021884]; PDGFRA (IntAct/BioGRID) [PMID 26496610]; PIPSL (BioGRID) [PMID 33961781]; PKHD1 (BioGRID) [PMID 34079125]; PPM1H (IntAct/BioGRID) [PMID 27173435]; RAB3IP (IntAct/BioGRID) [PMID 27173435]; RAC1 (BioGRID) [PMID 31871319]; RAC2 (BioGRID) [PMID 31871319]; RAC3 (BioGRID) [PMID 31871319]; RACGAP1 (IntAct/BioGRID) [PMID 26496610]; RANBP2 (DIP) [PMID 20386726]; RANGAP1 (DIP) [PMID 20386726]; RASAL2 (IntAct/BioGRID) [PMID 27173435]; RHOA (BioGRID) [PMID 31871319]; RHOB (BioGRID) [PMID 31871319, 34079125]; RHOC (BioGRID) [PMID 31871319]; RHOJ (BioGRID) [PMID 31871319]; RTKN (IntAct/BioGRID) [PMID 27173435]; SFN (IntAct/BioGRID) [PMID 36931259]; SH3KBP1 (BioGRID) [PMID 19531213]; SH3PXD2A (IntAct/BioGRID) [PMID 27173435]; SIPA1L1 (IntAct/BioGRID) [PMID 27173435]; SRGAP2 (IntAct/BioGRID) [PMID 27173435]; SRSF12 (IntAct/BioGRID) [PMID 27173435].
PHLDB2 interacts with SYDE1 (IntAct/BioGRID) [PMID 27173435]; SYNPO (IntAct/BioGRID) [PMID 26496610]; TESK2 (IntAct/BioGRID) [PMID 27173435]; TEX19 (BioGRID) [PMID 33961781]; TIAM1 (IntAct/BioGRID) [PMID 27173435]; TRIM37 (BioGRID) [PMID 32908313]; TRIM67 (BioGRID) [PMID 36215168]; TWNK (IntAct/BioGRID) [PMID 26496610]; TXLNB (BioGRID) [PMID 33961781]; UBC (IntAct) [PMID 26496610]; USP21 (IntAct/BioGRID) [PMID 27173435]; USP7 (IntAct/BioGRID) [PMID 21988832, 26496610]; VIRMA (BioGRID) [PMID 29507755]; VPS33A (BioGRID) [PMID 29778605]; VPS33B (BioGRID) [PMID 29778605]; YWHAB (IntAct/BioGRID) [PMID 24255178, 28514442, 33961781, 35271311, 36931259]; YWHAE (IntAct/BioGRID) [PMID 35271311, 36931259]; YWHAG (IntAct/BioGRID/HPRD) [PMID 15324660, 28514442, 33961781, 35271311, 36931259]; YWHAH (IntAct/BioGRID) [PMID 28514442, 33961781, 36931259]; YWHAQ (IntAct/BioGRID) [PMID 15161933, 28514442, 33961781, 36931259]; YWHAZ (IntAct/BioGRID) [PMID 15161933, 28514442, 33961781, 35271311, 36931259]; ZBTB18 (IntAct) [PMID 35800763]; ZBTB21 (IntAct/BioGRID) [PMID 27173435]; ZNF638 (IntAct/BioGRID) [PMID 27173435]; ZRANB1 (BioGRID) [PMID 35944360].